Phenotype: reproductive process
Species: Danio rerio
Database: ZFIN single-gene phenotypes, by affected structure or process
Description: A biological process that directly contributes to the process of producing new individuals by one or two organisms. The new individuals inherit some proportion of their genetic material from the parent or parents.
Identifier: GO:0022414
Parent terms: is a biological_process
Child terms with annotated genes: developmental process involved in reproduction (109); fertilization (22); sexual reproduction (88); ovulation cycle process (3); multi-organism reproductive process (2); multicellular organismal reproductive process (84); meiotic cell cycle (10); sperm motility (3); meiotic cell cycle process (10)
Aspect: biological process

Genes whose perturbation gives this phenotype (1):
- pgrmc2 (progesterone receptor membrane component 2): (decreased efficacy) pgrmc2<ecu10/ecu10> ZDB-PUB-190714-8

Further genes annotated to more specific terms (146):
- dchs1b (dachsous cadherin-related 1b)
- vav2 (vav guanine nucleotide exchange factor 2)
- kdm6al (lysine (K)-specific demethylase 6A, like)
- brca2 (BRCA2 DNA repair associated)
- prmt5 (protein arginine methyltransferase 5)
- esr2a (estrogen receptor 2a)
- adad1 (adenosine deaminase domain containing 1 (testis-specific))
- unm_t31371
- pgrmc1 (progesterone receptor membrane component 1)
- gh1 (growth hormone 1)
- lepr (leptin receptor)
- arrb2b (arrestin, beta 2b)
- igf3 (insulin-like growth factor 3)
- mir34a (microRNA 34a)
- unm_t31448
- unm_t31370
- brip1 (BRCA1 interacting DNA helicase 1)
- cdk21 (cyclin-dependent kinase 21)
- e2f5 (E2F transcription factor 5)
- ackr3b (atypical chemokine receptor 3b)
- pum3 (pumilio RNA-binding family member 3)
- gdf9 (growth differentiation factor 9)
- cdc6 (cell division cycle 6 homolog (S. cerevisiae))
- dio2 (iodothyronine deiodinase 2)
- bmb (brambleberry)
- larp6a (La ribonucleoprotein 6, translational regulator a)
- egfra (epidermal growth factor receptor a (erythroblastic leukemia viral (v-erb-b) oncogene homolog, avian))
- dazl (deleted in azoospermia like)
- mettl3 (methyltransferase like 3)
- gsdf (gonadal somatic cell derived factor)
- fancb (FA complementation group B)
- kif5ba (kinesin family member 5B, a)
- parn (poly(A)-specific ribonuclease (deadenylation nuclease))
- birc5b (baculoviral IAP repeat containing 5b)
- fshb (follicle stimulating hormone subunit beta)
- smad2 (SMAD family member 2)
- unm_t30470
- dmrt1 (doublesex and mab-3 related transcription factor 1)
- palb2 (partner and localizer of BRCA2)
- gper1 (G protein-coupled estrogen receptor 1)
- rgs14a (regulator of G protein signaling 14a)
- polg (polymerase (DNA directed), gamma)
- or55d1 (odorant receptor, family 55, subfamily D, member 1)
- ythdc2 (YTH domain containing 2)
- unm_t31368
- fancl (FA complementation group L)
- tshba (thyroid stimulating hormone subunit beta a)
- igf1rb (insulin like growth factor 1b receptor)
- pgr (progesterone receptor)
- vip (vasoactive intestinal peptide)
- myoc (myocilin)
- ercc4 (ERCC excision repair 4, endonuclease catalytic subunit)
- mid1ip1l (MID1 interacting protein 1, like)
- ddx5 (DEAD-box helicase 5)
- fancg (FA complementation group G)
- lamc1 (laminin subunit gamma 1)
- ybx1 (Y box binding protein 1)
- duox (dual oxidase)
- bmpr2b (bone morphogenetic protein receptor type 2b)
- gpr101 (G protein-coupled receptor 101)
- imo
- pih1d1 (PIH1 domain containing 1)
- unm_t30421
- lhb (luteinizing hormone subunit beta)
- fdx1b (ferredoxin 1b)
- ptbp1a (polypyrimidine tract binding protein 1a)
- tert (telomerase reverse transcriptase)
- nr0b1 (nuclear receptor subfamily 0, group B, member 1)
- fanca (FA complementation group A)
- unm_t31531
- buc (bucky ball)
- rad51c (RAD51 paralog C)
- stm (starmaker)
- fance (FA complementation group E)
- dnaaf6 (dynein axonemal assembly factor 6)
- hsf5 (heat shock transcription factor 5)
- macf1a (microtubule actin crosslinking factor 1a)
- star (steroidogenic acute regulatory protein)
- amh (anti-Mullerian hormone)
- nanos2 (nanos homolog 2)
- esr1 (estrogen receptor 1)
- unm_t31296
- cyp11c1 (cytochrome P450, family 11, subfamily C, polypeptide 1)
- nanos3 (nanos homolog 3)
- wnt9b (wingless-type MMTV integration site family, member 9B)
- ar (androgen receptor)
- kdm2aa (lysine demethylase 2A a)
- epg5 (ectopic P-granules 5 autophagy tethering factor)
- sycp1 (synaptonemal complex protein 1)
- sycp2 (synaptonemal complex protein 2)
- hsp90aa1.2 (heat shock protein 90 alpha family class A member 1, tandem duplicate 2)
- fshr (follicle stimulating hormone receptor)
- unm_t31530
- zar1 (zygote arrest 1)
- unm_t31449
- irag2 (inositol 1,4,5-triphosphate receptor associated 2)
- rbm46 (RNA binding motif protein 46)
- figla (folliculogenesis specific bHLH transcription factor)
- slx4 (SLX4 structure-specific endonuclease subunit homolog (S. cerevisiae))
- blm (BLM RecQ like helicase)
- esr2b (estrogen receptor 2b)
- egf (epidermal growth factor)
- fancc (FA complementation group C)
- cyp11a1.2 (cytochrome P450 family 11 subfamily A member 1, tandem duplicate 2)
- fanci (FA complementation group I)
- sox3 (SRY-box transcription factor 3)
- dvl2 (dishevelled segment polarity protein 2)
- fancf (FA complementation group F)
- pitx2 (paired-like homeodomain 2)
- pex2 (peroxisomal biogenesis factor 2)
- bncr (bouncer)
- spo11 (SPO11 initiator of meiotic double stranded breaks)
- bmpr1bb (bone morphogenetic protein receptor type 1Bb)
- unm_t31445
- bmp15 (bone morphogenetic protein 15)
- arrb2a (arrestin, beta 2a)
- ube2t (ubiquitin-conjugating enzyme E2T (putative))
- kdm6a (lysine demethylase 6A)
- cxcr4b (C-X-C motif chemokine receptor 4b)
- inha (inhibin subunit alpha)
- wwtr1 (WW domain containing transcription regulator 1)
- fancm (FA complementation group M)
- cftr (CF transmembrane conductance regulator)
- meioc (meiosis specific with coiled-coil domain)
- ddx4 (DEAD-box helicase 4)
- ca15b (carbonic anhydrase 15b)
- ankle2 (ankyrin repeat and LEM domain containing 2)
- unm_t30369
- cyp17a1 (cytochrome P450 family 17 subfamily A member 1)
- foxl2l (forkhead box L2-like)
- foxp3a (forkhead box P3a)
- unm_t31559
- pax2a (paired box 2a)
- henmt1 (HEN methyltransferase 1)
- lhcgr (luteinizing hormone/choriogonadotropin receptor)
- cyp17a2 (cytochrome P450, family 17, subfamily A, polypeptide 2)
- unm_t31367
- nedd8 (NEDD8 ubiquitin like modifier)
- rad51 (RAD51 recombinase)
- fancd2 (FA complementation group D2)
- zfyve26 (zinc finger, FYVE domain containing 26)
- dnd1 (DND microRNA-mediated repression inhibitor 1)
- unm_t31532
- ahr2 (aryl hydrocarbon receptor 2)
- mlh1 (mutL homolog 1, colon cancer, nonpolyposis type 2 (E. coli))
- cyp19a1a (cytochrome P450 family 19 subfamily A member 1a)
